Relations of Homo sapiens HSF2 in curated interaction databases, through Pathway Commons

HSF2 interacts with A2ML1 (BioGRID) [PMID 33961781]; ACP3 (IntAct/BioGRID) [PMID 28514442]; ALDH3A1 (BioGRID) [PMID 33961781]; ANKLE2 (IntAct/BioGRID) [PMID 26496610]; ANXA1 (BioGRID) [PMID 33961781]; ASAH1 (IntAct/BioGRID) [PMID 26186194, 28514442]; BAG1 (IntAct) [PMID 25036637]; BAG2 (IntAct/BioGRID) [PMID 25036637, 33961781]; BAG3 (IntAct) [PMID 25036637]; BAG4 (IntAct/BioGRID) [PMID 25036637, 28514442, 33961781]; BAG5 (IntAct) [PMID 25036637]; CALCR (IntAct) [PMID 25036637]; CDC20 (BioGRID) [PMID 20937767]; CDC27 (BioGRID) [PMID 20937767]; CEP76 (IntAct/BioGRID) [PMID 32296183]; CFAP418 (IntAct) [PMID 36233334]; CHTOP (IntAct/BioGRID) [PMID 26496610]; CRNN (BioGRID) [PMID 33961781]; CUL3 (BioGRID) [PMID 19768582]; DCAF15 (BioGRID) [PMID 31452512]; DDIT3 (BioGRID) [PMID 33961781]; DERA (IntAct/BioGRID) [PMID 32296183]; DNAAF11 (IntAct) [PMID 25036637]; DNM3 (IntAct) [PMID 25036637]; DSG3 (BioGRID) [PMID 33961781].
HSF2 interacts with ECI2 (IntAct/BioGRID) [PMID 26496610]; EP300 (BioGRID) [PMID 36385105]; ERCC2 (IntAct) [PMID 25036637]; EVPL (BioGRID) [PMID 33961781]; FBXO24 (IntAct) [PMID 25036637]; FBXO38 (BioGRID) [PMID 30804394]; FOXD4L6 (IntAct) [PMID 25036637]; FZR1 (BioGRID) [PMID 20937767]; GBP6 (BioGRID) [PMID 33961781]; GM2A (IntAct/BioGRID) [PMID 26186194, 28514442]; GTF3C5 (IntAct) [PMID 25036637]; HSF1 (IntAct/DIP/BioGRID/HPRD) [PMID 12813038, 25036637, 26186194, 26496610, 26727490, 28514442 and 2 more]; HSF2BP (IntAct/BioGRID/HPRD) [PMID 9651507, 32296183, 33961781]; HSF4 (IntAct/BioGRID) [PMID 21258402, 25036637, 33961781]; HSPA1A (BIND/BioGRID) [PMID 15662014, 33961781]; HSPA1B (BioGRID) [PMID 33961781]; HSPA2 (IntAct/BioGRID) [PMID 25036637, 33961781]; HSPA4 (BioGRID) [PMID 36385105]; HSPA7 (BioGRID) [PMID 33961781]; HSPA8 (IntAct/BioGRID) [PMID 28514442, 33961781]; HSPBP1 (IntAct/BioGRID) [PMID 28514442, 33961781]; HUS1B (IntAct) [PMID 25036637]; IMPA2 (IntAct/BioGRID) [PMID 26186194, 28514442]; IRS4 (IntAct) [PMID 25036637]; IVL (BioGRID) [PMID 33961781].
HSF2 interacts with KAT5 (IntAct) [PMID 32814053]; LMO3 (IntAct) [PMID 32814053]; LURAP1 (BioGRID) [PMID 33961781]; MCM5 (IntAct) [PMID 25036637]; MECOM (BioGRID) [PMID 23858473]; MOS (IntAct) [PMID 25036637]; MTUS2 (IntAct/BioGRID) [PMID 25416956, 31515488, 32296183]; NCAPG (BIND/HPRD) [PMID 15662014]; NCBP1 (IntAct/BioGRID) [PMID 26496610]; NLRP12 (IntAct) [PMID 25036637]; NME2 (IntAct) [PMID 25036637]; NUP43 (BioGRID) [PMID 37689310]; NUP62 (IntAct/BioGRID/HPRD) [PMID 9367915, 25416956, 31515488]; OBSCN (IntAct/BioGRID) [PMID 26496610]; OTUD4 (IntAct/BioGRID) [PMID 26496610]; PATJ (IntAct/BioGRID) [PMID 26496610]; PCGF2 (BioGRID) [PMID 18211895]; PICK1 (IntAct/BioGRID) [PMID 32296183]; PIF1 (IntAct) [PMID 25036637]; PIWIL1 (IntAct) [PMID 25036637]; PLXNA3 (IntAct/BioGRID) [PMID 26496610]; PPFIBP2 (BioGRID) [PMID 33961781]; PPL (BioGRID) [PMID 33961781]; PPP2R1A (HPRD) [PMID 10224043]; PRCC (IntAct/BioGRID) [PMID 26496610].
HSF2 interacts with PRMT1 (IntAct/BioGRID) [PMID 26496610]; RAD50 (IntAct/BioGRID) [PMID 26496610]; RBBP6 (IntAct/BioGRID) [PMID 26496610]; RBM7 (IntAct/BioGRID) [PMID 26496610]; S100A6 (BioGRID) [PMID 33961781]; SCEL (BioGRID) [PMID 33961781]; SDR9C7 (IntAct/BioGRID) [PMID 26186194, 28514442]; SERPINB5 (BioGRID) [PMID 33961781]; SETDB1 (IntAct) [PMID 32814053]; SIRT6 (IntAct) [PMID 25036637]; SPRR3 (BioGRID) [PMID 33961781]; SRSF7 (IntAct/BioGRID) [PMID 26496610]; STUB1 (IntAct) [PMID 25036637]; SUMO2 (HPRD) [PMID 16428449]; SUMO3 (HPRD) [PMID 16428449]; TAF1 (BIND) [PMID 12808131]; TET3 (IntAct) [PMID 25036637]; TFDP3 (IntAct) [PMID 25036637]; THOC5 (IntAct/BioGRID) [PMID 26496610]; TMSB4X (IntAct/BioGRID) [PMID 26496610]; TPM3 (IntAct/BioGRID) [PMID 25416956, 25910212, 31515488, 32296183]; TRIM54 (IntAct/BioGRID) [PMID 31391242]; TRIM7 (IntAct) [PMID 25036637]; UBE2I (BioGRID/HPRD) [PMID 11278381, 18211895]; URI1 (IntAct) [PMID 25036637].
HSF2 interacts with USP49 (IntAct) [PMID 25036637]; WASHC3 (IntAct/BioGRID) [PMID 28514442, 33961781]; WDR5 (IntAct/BioGRID) [PMID 25416956, 31515488, 32296183, 33472061]; WDR5B (IntAct/BioGRID) [PMID 28514442, 33961781]; WSB2 (IntAct) [PMID 25036637]; XCL2 (IntAct) [PMID 33179750]; YWHAG (IntAct) [PMID 32814053]; ZC3H14 (IntAct/BioGRID) [PMID 26496610]; ZNFX1 (IntAct/BioGRID) [PMID 26496610].
HSF2 is in a complex with HSF1 (CORUM) [PMID 16336210].